no polar body formation WBPhenotype:0000372
Caenorhabditis elegans, WormEnrichr library Phenotypes WormBase 2018

Set type: genes associated with a phenotype

Genes (10):
emb-27, cal-6, cmd-1, mat-1, cls-2, ify-1, npr-30, aspm-1, emb-30, fbxa-6
